negative regulation of interleukin-8 production
Mus musculus, Gene Ontology annotations

Any process that stops, prevents, or reduces the frequency, rate, or extent of interleukin-8 production.

Identifier: GO:0032717
Synonyms: down regulation of interleukin-8 production; down-regulation of interleukin-8 production; downregulation of interleukin-8 production; negative regulation of IL-8 production
Parent terms: is a negative regulation of cytokine production; is a regulation of interleukin-8 production
Regulates: negatively regulates interleukin-8 production
Aspect: biological process
Evidence codes: IBA biological aspect of ancestor; IDA direct assay; IEA electronic annotation; IMP mutant phenotype; ISO sequence orthology; ISS sequence or structural similarity

Genes annotated directly (10):
- Mapkbp1 (mitogen-activated protein kinase binding protein 1): involved in, ISS; ISO
- Ptpn22 (protein tyrosine phosphatase, non-receptor type 22 (lymphoid)): involved in, IMP (occurs in myeloid dendritic cell; part of cellular response to muramyl dipeptide) PMID:23991106; ISO
- Ptger4 (prostaglandin E receptor 4 (subtype EP4)): involved in, ISO
- Siglech (sialic acid binding Ig-like lectin H): involved in, ISO
- Ssc5d (scavenger receptor cysteine rich family, 5 domains): involved in, IDA PMID:21217009
- Map2k5 (mitogen-activated protein kinase kinase 5): involved in, ISO; IEA
- Otud7b (OTU domain containing 7B): acts upstream of, ISO
- Ptger3 (prostaglandin E receptor 3 (subtype EP3)): involved in, ISO
- Cactin (cactin, spliceosome C complex subunit): involved in, ISS; IEA; ISO
- Bpi (bactericidal permeablility increasing protein): involved in, IBA; ISO

Genes annotated directly: involved in, IEA; ISO (7):
- Anxa4 (annexin A4)
- Anxa1 (annexin A1)
- Klf4 (Kruppel-like transcription factor 4 (gut))
- Elane (elastase, neutrophil expressed)
- Arrb1 (arrestin, beta 1)
- Bcl3 (B cell leukemia/lymphoma 3)
- Tlr6 (toll-like receptor 6)
